Gene set: Ectromelia virus ERPV tumor necrosis factor receptor
Species: Homo sapiens
Database: Enrichr library Virus-Host PPI P-HIPSTer 2020
Set type: human proteins that interact, or are predicted to interact, with a virus or viral protein
Resource: http://phipster.org/

Genes (57):
- ARHGEF4 (Rho guanine nucleotide exchange factor 4)
- ATM (ATM serine/threonine kinase)
- B2M (beta-2-microglobulin)
- BRCA1 (BRCA1 DNA repair associated)
- BTLA (B and T lymphocyte associated)
- CCL11 (C-C motif chemokine ligand 11)
- CCL13 (C-C motif chemokine ligand 13)
- CCL14 (C-C motif chemokine ligand 14)
- CCL16 (C-C motif chemokine ligand 16)
- CCL17 (C-C motif chemokine ligand 17)
- CCL2 (C-C motif chemokine ligand 2)
- CCL22 (C-C motif chemokine ligand 22)
- CCL24 (C-C motif chemokine ligand 24)
- CCL3 (C-C motif chemokine ligand 3)
- CCL3L1 (C-C motif chemokine ligand 3 like 1)
- CCL4 (C-C motif chemokine ligand 4)
- CCL4L1 (C-C motif chemokine ligand 4 like 1)
- CCL5 (C-C motif chemokine ligand 5)
- CCL7 (C-C motif chemokine ligand 7)
- CCL8 (C-C motif chemokine ligand 8)
- CD40LG (CD40 ligand)
- CD70 (CD70 molecule)
- CD8A (CD8 subunit alpha)
- CDK2 (cyclin dependent kinase 2)
- CX3CL1 (C-X3-C motif chemokine ligand 1)
- CXCL5 (C-X-C motif chemokine ligand 5)
- EGFR (epidermal growth factor receptor)
- ELAVL1 (ELAV like RNA binding protein 1)
- FASLG (Fas ligand)
- FN1 (fibronectin 1)
- GRB2 (growth factor receptor bound protein 2)
- GSK3B (glycogen synthase kinase 3 beta)
- KIR3DS1 (killer cell immunoglobulin like receptor, three Ig domains and short cytoplasmic tail 1)
- LILRB1 (leukocyte immunoglobulin like receptor B1)
- LILRB2 (leukocyte immunoglobulin like receptor B2)
- MSN (moesin)
- PFAS (phosphoribosylformylglycinamidine synthase)
- SFN (stratifin)
- SRC (SRC proto-oncogene, non-receptor tyrosine kinase)
- STAT1 (signal transducer and activator of transcription 1)
- STAT3 (signal transducer and activator of transcription 3)
- TERF1 (telomeric repeat binding factor 1)
- TERF2 (telomeric repeat binding factor 2)
- TNF (tumor necrosis factor)
- TNFRSF1B (TNF receptor superfamily member 1B)
- TNFSF10 (TNF superfamily member 10)
- TNFSF11 (TNF superfamily member 11)
- TNFSF14 (TNF superfamily member 14)
- TNFSF15 (TNF superfamily member 15)
- TNFSF4 (TNF superfamily member 4)
- VCAM1 (vascular cell adhesion molecule 1)
- YWHAB (tyrosine 3-monooxygenase/tryptophan 5-monooxygenase activation protein beta)
- YWHAE (tyrosine 3-monooxygenase/tryptophan 5-monooxygenase activation protein epsilon)
- YWHAG (tyrosine 3-monooxygenase/tryptophan 5-monooxygenase activation protein gamma)
- YWHAH (tyrosine 3-monooxygenase/tryptophan 5-monooxygenase activation protein eta)
- YWHAQ (tyrosine 3-monooxygenase/tryptophan 5-monooxygenase activation protein theta)
- YWHAZ (tyrosine 3-monooxygenase/tryptophan 5-monooxygenase activation protein zeta)
